# COMPOUND 3 [PMID: 23134120]

Organism: Homo sapiens
Source: DGIdb

Targets (4):
- OPRM1 (opioid receptor mu 1): agonist; GuideToPharmacology
- DRD3 (dopamine receptor D3): agonist; GuideToPharmacology
- DRD2 (dopamine receptor D2): agonist; GuideToPharmacology
- OPRK1 (opioid receptor kappa 1): agonist; GuideToPharmacology
